# sialic acid storage disease pathway

Organism: Homo sapiens
Source: Rat Genome Database Pathway Ontology annotations
Evidence codes: EXP inferred from experiment

Autosomal recessive neurodegenrative disorder resulting from alterations in lysosomal membrane transport due to defects in the SLC17A5 gene.

Genes annotated directly: EXP from SMPDB (17):
- AMDHD2 (amidohydrolase domain containing 2)
- CHIT1 (chitinase 1)
- CMAS (cytidine monophosphate N-acetylneuraminic acid synthetase)
- GFPT1 (glutamine--fructose-6-phosphate transaminase 1)
- GNE (glucosamine (UDP-N-acetyl)-2-epimerase/N-acetylmannosamine kinase)
- GNPDA1 (glucosamine-6-phosphate deaminase 1)
- GNPNAT1 (glucosamine-phosphate N-acetyltransferase 1)
- HEXA (hexosaminidase subunit alpha)
- HK1 (hexokinase 1)
- NAGK (N-acetylglucosamine kinase)
- NANP (N-acetylneuraminic acid phosphatase)
- NANS (N-acetylneuraminate synthase)
- NPL (N-acetylneuraminate pyruvate lyase)
- PGM3 (phosphoglucomutase 3)
- RENBP (renin binding protein)
- SLC17A5 (solute carrier family 17 member 5)
- UAP1 (UDP-N-acetylglucosamine pyrophosphorylase 1)

Identifier: PW:0002381
Parent terms: is a nervous system lysosomal storage disease pathway
Child terms with annotated genes: french type sialuria pathway (17)
